endothelin B receptor binding
Danio rerio, Gene Ontology annotations

Binding to an endothelin B receptor.

Identifier: GO:0031708
Parent terms: is a bombesin receptor binding
Aspect: molecular function
Evidence codes: IBA biological aspect of ancestor

Genes annotated directly (2):
- edn2 (endothelin 2): enables, IBA
- si:ch211-202p1.5 (si:ch211-202p1.5): enables, IBA
